microRNA set: phosphatidylethanolamine N-methyltransferase activity (GO:0004608)
Species: Homo sapiens
Database: miEAA, GO Annotations indirect mature

microRNAs (1):
- hsa-miR-124-3p
